Organism: Homo sapiens
Source: Harmonizome dataset JASPAR Predicted Human Transcription Factor Targets 2025
Set type: transcription factor
Association: target gene-transcription factor associations predicted using known transcription factor binding site motifs
Measurement: association by computational motif search

Genes (1496):
AKAP17A, H4C15, FYCO1, H3C7, PMEL, PTPRQ, FABP9, KNL1, GALNTL6, TAAR8, OR2L5, STATH, GOLGA8N, OR8H2, DMAC1, LIPI, ITGA10, RGS18, OR4L1, TTC39C, PRR20E, POSTN, BUB1B-PAK6, EPYC, MEF2C,
PCDHB15, OR5T3, PCDHA9, CAPN7, HTR3E, GOLGA8T, GOLGA8H, GOLGA8J, GSTA5, PP2D1, SLC38A1, DDI2, API5, GLMN, MALRD1, ETFRF1, OPN1MW3, YY2, PMF1-BGLAP, EMB, OR4K17, FMO4, DLC1, OR6F1, H2AC11,
COPS2, MS4A6E, COBLL1, ZFAND2B, HTR3B, MSR1, AKR1C1, SLC38A11, GABRA1, CELF5, PLA1A, OR56A4, IL5, SMIM30, PCDHGB7, TRPS1, DORIP1, DOT1L, PDK4, TMEM225B, KLRC2, ZNF410, PPP1R12B, GLYAT, ABCB1,
OR4K14, ZMPSTE24, ZNF701, GPR141, GMNN, FCRLB, GRID2, IL15, DNAI7, FGF12, KIF2B, OR4C6, OR9K2, ADAM32, CEACAM21, OR8B12, RBM33-DT, FAABTP, SEMA3A, FAM47E-STBD1, NKAPD1, ERC2, SIDT1, SLCO1B3, PGAP1,
OR1L3, TSPAN19, LRRIQ1, IQCJ, NPIPB12, NDNF, PCDHGA12, LIPK, MRPL48, CD200R1, PDE8B, ASB11, NPIPB11, TRAFD1, ADH7, ROS1, EVI5, OR8U1, CRISP3, AGR3, SSU72L6, FSTL5, FGF13, SLC9A4, OR5L1,
NLRP4, SLC13A1, SACK1B, LEKR1, JAK2, OR6M1, IL2, KRTAP22-2, DSG4, OR5D18, UBN2, ANKUB1, SMARCAD1, OR4K15, NEO1, RFPL4B, FSHB, PNPLA8, OR4K5, TCEAL9, L3MBTL1, KGD4, OR1Q1, MRNIP, SNX2,
DPYD, MRPL15, VPS13A, GJE1, NPFFR2, VTA1, RNF125, CEPT1, PCDHB8, HAO2, GFRA1, MRPS35, CYLC2, CD163L1, OR52N4, SLC39A13-AS1, SERF1A, SERF1B, TAAR9, ZRANB1, CLEC2D, OR1A2, GOLGA8Q, ARHGEF9, DTHD1,
MIPEP, GIMD1, OR10A7, OR11H7, NMUR2, TBCA, CST8, OR8H3, FIGN, POU2F1, CENPW, FIBIN, GRIA1, SLC25A46, PAPOLG, CRYGS, A1CF, KRT24, HECA, SLC14A2, PGC, WASHC4, RFPL4AL1, RFPL4A, OR10K1,
EPGN, KCNRG, CD200R1L, SGK3, SRY, CD9, GMNC, TRAPPC3L, PCDHA10, SULT1B1, NKAPL, SPC25, PPP1R3A, ZNF547, TMEM178A, APOOL, CASP1, TBL1X, DLX1, FAM177B, WDR76, MFAP1, CERKL, ITGAV, PAQR3,
ETNK1, OR4F17, NIPSNAP3A, CYSLTR1, CSDE1, TRIM49D2, ZNF705A, EYS, AGBL5, SLC25A16, HIGD1B, VWA2, ERCC1, UBA3, PLEKHA6, ACBD7, PITRM1, ZNF620, ZNF619, NUDCD1, FSIP2, CLEC4A, PCDHA3, PRR23D2, CKMT1A,
CKMT1B, METTL21C, PRXL2A, BPIFB4, LRRC19, VLDLR, GLYATL3, OR51M1, SUPT20HL1, DCPS, FAM216A, RASAL2, NPVF, ERI1, CTLA4, OR5K3, PCDHB14, OR51V1, DSCAM, ADH6, CUBN, P2RY13, HTR2A, TPBG, GARIN4,
TIPARP, ZNF608, CCNG1, MSX2, TRAK2, KCNMB3, PDE6C, AFF3, OR8D1, OR8D2, MS4A1, PRKG1, ZNF124, PAGE5, PRSS56, OOSP1, SLC15A5, SULT1E1, NOL6, MFN1, CRISP2, MIURF, THEMIS, STARD3NL, TUSC3,
CHGA, LRRN3, CD163, SAMD9L, CPNE2, OR5AS1, ATAD2, SPIRE2, ABCG1, MACC1, ZNF735, CPA4, MPP2, ARHGEF7, TMIGD1, BRIP1, OR5K4, ZNF235, SLC11A2, S100Z, PCDHA11, GNAO1, SPTA1, PRKG2, CRYGA,
IFT43, CALCRL, RPL38, CCDC169-SOHLH2, SNRPN, OR2A7, OR5D16, TAS2R7, MMP12, OR4F15, MITF, KDM2B, SHROOM3, RPS8, GNAT3, ARMCX1, SLC10A5, RNF10, UGT2B28, MCU, DRAM2, KBTBD11, ITFG2, KPNA2, CFAP91,
SGCA, LYRM9, COX16, ANGPTL1, MARCHF7, ENTHD1, SLC60A2, DACT1, NT5C1B-RDH14, SDR9C7, FAM3C, PTPMT1, MEP1A, OR2J1, CCDC179, OR52E5, ESCO2, SLC43A3, TCAF1, RFC3, HEPACAM2, OR52B4, NMD3, MC2R, SPRR2F,
AASDHPPT, TRDN, SPRY1, OR5D14, SLC38A9, SENP8, INSYN2B, TMEM106A, THAP5, FAM47C, ZMAT4, HMSD, PIH1D2, POLR3G, CLEC17A, RRH, NOSTRIN, LGALS3, NAT9, CTNNB1, PI3, ASB15, PRPF38B, MAP3K19, KRTAP3-1,
TRIM59, DCD, ABCB5, TAS2R9, PCDHA7, SLAMF7, HNRNPA1L2, UTS2, NYAP2, OTUD3, ST3GAL6, CMC2, ZNF17, TSHR, RPA4, OR8I2, RNF133, SULT1C4, LMO7, VN1R1, HABP2, PARP8, TRIM64, OR10K2, DCBLD1,
PLEKHM3, HIP1R, NECTIN3, MNDA, ACSM3, OR2T33, LDHB, FAM240A, BRIX1, PLSCR2, PLA2G2E, COL28A1, MYPN, UTY, SEC23B, BICRAL, PRR27, CYP2C19, MUC15, GYPE, PIGT, CCR6, PPP1R11, ACOT1, ZNF677,
OSTN, OR52K1, GOLGA8S, GOLGA8F, PTPN22, OLR1, MYH15, PFDN4, SCARB1, P2RY12, MYRIP, PCDHB11, ZSCAN20, BMX, TNIP3, GCG, DMTF1, IPO5, LDHD, MROH9, RPTN, TRPM8, OR10A4, CLDN12, OR5D3,
CLEC3A, OR2L2, CWC22, TBCE, OR2T11, RNASE7, GZMH, SPART, PLEKHG1, IFNAR1, ANGPT2, TRIM15, TRIM40, MAB21L2, OPN3, PLN, TEX47, EYA4, STEAP2, DMXL1, PCDHA6, LY6S-AS1, CACNG8, TRIP4, PCLAF,
CLEC7A, LYRM7, OR8J3, ITM2B, SLC5A12, MMP10, CXCR4, MGAT4A, FCER1A, DUSP28, MRPL47, UFM1, NDUFB5, IL20RB, KNSTRN, MAGEB10, BTG4, HOATZ, KLB, SLC26A3, MDFI, NECAP1, GLRX2, RSPH10B2, DHDH,
PCDHGB4, SYTL5, COX7A2, UNCX, TUBGCP5, MAPK6, CNOT10, ZNF536, OPN5, COPS3, TDRD15, BLK, CCDC175, ALAS2, CTNNBL1, THYN1, TNFSF15, ALDH1L2, GRIK5, SPRYD4, RIPOR1, FAM177A1, STRADB, OR51F1, JCHAIN,
HSD17B13, DNPEP, HBS1L, CCDC152, DEFB130A, SORBS2, HRNR, GULP1, CRLF2, FUNDC2, DSG3, ADIG, KLHDC2, ASPN, DNM3, VAPB, OR6C2, COL4A2, SPINK14, LPL, RRAGB, ALG10B, ADAMTS13, OR9I1, ITGBL1,
IL22RA2, SMIM17, HAO1, KBTBD2, OR14J1, FNDC7, OR6Y1, ERMP1, GRAMD2B, GABRG2, FBN2, SNAP91, ZFHX4, CHCHD2, CLCN5, ITPRID1, SPMIP2, UMPS, MAGED2, IMMP1L, TRIM22, CDKL4, SSU72L5, METTL2B, RNASE9,
NBPF19, STARD5, GNG11, WFDC10A, UQCRHL, DMAP1, TSPAN32, ACSS3, PPFIBP1, DEFB105B, CLEC3B, MLPH, PYROXD1, LPAR4, MSRB3, VANGL2, RBL1, NEUROD1, PSMC2, RIPPLY2, SLC18A1, PSMA4, IFI35, HSD17B2, GJA10,
TMEM176B, OR5H6, LHX2, VPS26A, POC5, TUT7, DYNC2H1, GCNT3, SPATA6L, PCDH18, SHOC2, TEK, B3GNT5, ANKEF1, QSER1, KRTAP4-8, RHOH, P2RY1, SERPINI2, RIGI, KRTAP19-4, PAMR1, TMPRSS4, ZNF737, TRNAU1AP,
CCDC120, ZNF681, RANGRF, PALMD, DEFB112, CREB5, OR4K13, FAM50B, LARP1B, KRT20, TNFAIP3, ALDH1B1, OR2B6, PCYOX1, LRIT3, ARHGEF10L, PRAMEF12, KRTAP4-9, OSBPL9, PYDC2, TRIM39, SLF1, SLITRK1, THEM4, RFTN2,
CXCL8, CFHR3, ING4, OR9H1, NSMCE1, SULF1, MAGOHB, OR5I1, GIMAP2, MSS51, DCN, THSD1, CASP14, DSPP, OR5V1, PM20D2, ATP6V0A4, PLCB1, CAMK2B, MYO1A, LEFTY1, CPA5, OR5L2, DUXB, VWA5A,
SLC25A4, MRO, CPNE6, SCN3A, MBD3L5, GJA9, FXYD6-FXYD2, HADH, LY6G6F, GLYCTK, TRIM6-TRIM34, KLRC1, ANKRD44, OR4D2, GPAM, ZSCAN4, HTR2B, ASCL3, PPP1R1C, OR6C4, RBM27, ZBBX, RXFP2, MS4A3, MCM3AP,
FAM171B, COMMD4, NOL11, RASSF8, RBP3, MPV17L, OR2AP1, GPA33, CR2, NDUFA8, MAPRE2, CRYAB, ASB4, BCAS2, ZC3H12D, OR5P3, ERCC6L, SAP30BP, RECQL5, NAPG, FAM43A, F13B, ZNF2, SLITRK5, UQCRH,
NR2F2, BCS1L, FGL1, OR10AG1, PCDHGC4, CLDN14, OR4M2B, CSNK2A2IP, PUS7L, OR4B1, OR52I1, AKAP9, ANXA3, BMAL2, FABP7, ASB14, PEX7, CALHM6, GABRR2, ADAM20, GALNT17, SLC31A2, KCNJ5, LNC-LBCS, EHHADH,
GPR82, SMOC1, NTS, OR2B11, FCRL5, OR2T6, TAS2R13, BIRC3, HOXA4, PROSER1, MYOM2, FOXG1, TTC5, DUXA, SAMSN1, CLEC4G, ARL4A, OR6C76, FRMD6, ZC3H14, ATG12, SERPINB11, DHX29, PRR32, RNF41,
ATP13A3, DICER1, NTAQ1, PTHLH, DTNA, CFC1, PCDHGA9, IGBP1, PNKD, OR6N1, SORBS3, QPCT, DIAPH2, OR10W1, NCR2, PCDHB6, SUCNR1, XPOT, FABP2, CT45A8, NELL2, PPP1R21, NCOA7, FAM81B, RHNO1,
ZBTB33, OR11H6, OR2A25, CTSS, CACYBP, B3GALT5, TAS2R3, SDHD, TIMM8B, AGGF1, SLC34A2, ADAM21, SYNJ2BP, RNF150, SYNJ2BP-COX16, PELI2, ANP32D, NPAT, CABS1, OR4C3, CD40LG, ATM, OR6C3, DDX3Y, AGAP4,
MSANTD3, ZNF486, MRPL37, DNAL1, DTD1, ALDH3A2, FAM47B, KIF20B, OR2J3, LCLAT1, ZNF117, HLA-DQB2, HLA-DMB, SMU1, ERV3-1, NEBL, RARS1, SH3BGRL, FCGR2A, RNASE3, RNASE2, AFF1, OR2G6, INIP, MYC,
AP1AR, SPMIP7, TGM5, LRRTM3, DDX60L, IL31RA, DEPTOR, SYK, WDCP, PAPPA2, NXPE1, MCOLN1, RAB9B, RAD54L, ZNF730, KRTAP13-4, ABRACL, TDO2, NPHP1, TRMT11, PHF24, WASH8P, M6PR, TNFRSF19, ZNF654,
UBR2, SPIN3, SPNS1, SLC16A7, AKR1C2, RTL9, CDADC1, PLA2G4A, KLRK1, SLC7A13, PCNP, GAP43, UGT2B10, TXLNB, ARL14EPL, COPS7A, ZNF624, ABCA12, GKN2, RRP1B, OR52E4, MRPS33, COX7C, WBP2NL, TMEM184C,
CCDC149, ADCY10, SVOPL, TARS2, KRTAP19-7, NTMT2, IFNE, ELMOD1, GUCY2D, SGCD, CCDC91, RPGRIP1L, RTCA, OR5AR1, IFI16, GHRHR, RNF20, PGAP4, TNFSF13B, OR2T35, ADGRF4, ARSF, UCN3, SLC9A9, PPP6R2,
TCEAL7, MSANTD3-TMEFF1, RNF185, PARD3, CRYM, GPR21, FOXR1, CCL8, RGS21, H2BN1, PTGR2, PTRH2, MROH2A, ARRDC3, ZNF479, USH2A, IFT122, ZC3HAV1, ARID1B, INTS6L, STS, TLR6, SIGLEC16, IFT27, FMR1NB,
RINL, KCNK2, RAP1B, TNMD, SEPSECS, PPP1R10, UTP20, CCDC66, CYLC1, ANGPTL5, METTL17, PPP1R3C, ZNF765, NIPA1, DEFB119, CAVIN4, DKK4, CD53, PRAMEF5, SACK1A, ZNF501, LIMK1, MEST, C1S, OR52H1,
OR4A5, SERPINB3, HMBS, PCDHGA1, ANKRD30B, ZNF483, HAS3, OR6C70, VN1R5, CDC5L, OSTF1, NMRK1, PODXL, OR9Q1, ZFY, OR8B8, TAAR2, CLK4, SGMS2, ARPP21, RPS7, ADD3, TDRD7, CPAMD8, LYZL1,
DEFB108B, CCNC, ZNF710, TRPC6, DDX25, REST, NME4, HSPA2, CCDC172, OTOL1, OR4K2, TRIM13, WNT8B, KDELR2, ZNF770, CRNKL1, CTIF, CXXC4, TRPC1, SFRP4, PPARGC1A, TAS2R30, SELENOV, ITGA2, PLEKHG7,
TCEAL6, RASSF9, ZWILCH, PKD2L2, SCUBE2, SUMF2, AHCYL2, MRRF, KRT28, ZFP14, RAB9A, DHRS9, RASSF6, TRIM49C, OCLN, CTSV, TYW1B, ZNF614, MED19, SCG2, UTP23, LECT2, IQCF3, KLHL4, OR13C5,
FGD2, SAXO1, RRAGA, GPSM2, SERTM2, TSPAN12, HPCA, REG4, NRP2, TMEM209, OGDH, OR2T12, IFI44L, DIS3L, TMPRSS11E, JADE3, SPRR2A, ZNF268, LOC105378220, METTL9, CEBPZOS, CYP2C9, SQOR, ST3GAL5, RPL29,
IL36RN, IL18R1, CLCN3, WASHC3, PKHD1, OR5W2, EBLN1, RAPGEF4, ASB12, HCN3, TLR8, GJD3, CDCA7, PCDHB12, SPATA31F1, CDKAL1, OR5K2, FRMD4A, SPO11, SPINT4, ANKRD45, OR4C15, RALGAPB, ZNF548, GJA1,
DNAJC12, ATG16L1, PPT2, ATP6V1G3, COX10, ARHGEF12, LSM8, PRAMEF26, OR6C6, DSG1, DNASE2B, RPL39L, SASH3, SLC1A6, EEPD1, CNGB3, OR51F2, CALD1, FGGY, INSL5, AHR, KLHL8, OR5AU1, AP3S1, FMN2,
SMC3, SCAND1, ZCRB1, ACOD1, NCOR1, KRTAP21-1, OR2T7, ILDR2, KRT222, MAEL, TMEM63B, CYLD, KIAA0408, CORT, CABLES1, CXCL11, KRTAP21-3, MRPL54, ANKRD42-DT, DCAF8L2, SPAG1, KLRB1, CNTN1, GASK1A, SLC38A12,
PPP1R26, DAPK1, RAB6C, HMGB4, RIPPLY1, FBXO4, FUBP3, TAFA2, DRC8, CDSN, ST18, SLC16A10, CNGA3, MYADML2, C4BPA, GOLGA6L22, GOLGA6L25, C8B, ZBTB8A, BLID, OR4K1, COL4A6, COL4A5, TTLL3, KLHL41,
EVA1A, EDA, TMEM252, PDP2, NOX4, ECM2, MYL1, SENP5, BRMS1L, IL17RD, FREM2, SLMAP, P2RY6, KRTAP22-1, IL3, KLHL6, SPAG5, ARHGAP33, ENAM, DDI1, FES, SPACA7, CCDC61, CNTNAP4, ADAMTS15,
SRSF8, GOLGA6L4, GCNT1, LRRC17, FANCC, SCYL2, ARTN, OR13G1, HESX1, TNKS, TGFB1I1, BBOX1, ABCA10, TMPRSS15, CLEC1B, CCDC7, PCDHA4, NEU3, AMY2B, C8A, TARP, MAP1LC3B2, RBMXL2, MYL2, GPHN,
AMOT, TCIM, GARIN1B, GNG5, HOMER2, GRB14, IL24, SSMEM1, PAICS, GCLC, STAT1, RPL4, SPATA31E1, EHF, CELA2B, MANBAL, CD300E, CASP10, MGA, SPATA13, KRT33A, OR2L3, GABRR3, NOX3, FATE1,
FDCSP, AGR2, CLCA4, GLIS3, FGFR4, OR13D1, KRT26, LURAP1L, AP5M1, DEFB130B, MRPS27, ABCA6, PKN3, OR2W3, ZNF587B, KLHL36, CRACR2A, CSF3, AMY1A, ELMOD2, MBNL2, CHRNA9, PRAMEF17, LRRC69, NR3C1,
NTRK2, UBXN4, MYH10, RPN2, CYP4A22, PMFBP1, SNX4, CCDC81, FPGT-TNNI3K, H2BC4, LRP10, CDC42EP3, OR5D13, C5AR1, PM20D1, STAP1, REPIN1, NUSAP1, OR5AL1, ZNF254, FBXO45, ALMS1, SMR3A, DEFB110, NFAT5,
FLG2, CD101, IDO2, TOR1AIP1, PTPRU, PLSCR5, MMP27, TEX50, ADIPOR2, RAD50, DEFB113, OR10G4, SPINK5, NDEL1, C6orf89, CNTNAP2, GJA8, OR7C2, VPS72, AQP4, SREBF2, KTN1, GGA1, FANCL, TPX2,
DUSP12, FBXW10, H4C7, NAPEPLD, SLC25A38, PMAIP1, GALNT15, GALNT3, ACAD8, GLRA2, FSD2, FANCD2, VIM, JHY, SPMIP3, INPP1, ZNF396, MARCHF2, IFNA1, PCDHA8, TAF11L11, EVX1, ARHGAP26, FIP1L1, OR5M8,
GTF2I, UNC93A, FAM204A, GLRB, SLC35C1, IZUMO3, S100G, PABPC5, KRTAP6-2, OR2L13, IMPG1, TMEM126A, RXYLT1, HJV, MUC7, BMP4, TAS2R16, OR8U3, OR14K1, VSTM2A, SLC25A2, OR8H1, ABCA13, PIF1, MYO1B,
RDH12, GAS2, ABCA9, RTRAF, RIPOR2, REDIC1, RNF8, LARS2, ZSCAN5C, CBLL1, OR5H14, TCN1, LALBA, TTPAL, AKR1C4, OR4F6, ITFG1, COG6, TNPO1, TRIM51G, SSU72L3, PCMTD2, ETDB, TSLIG3B, IGSF6,
OR5T1, OR1B1, EIF4EBP2, TBR1, RALGPS2, PRRG4, MAB21L3, CLDN10, SERPINB4, ADGRL2, IL12B, DKK2, GPR183, IRAK3, TMPRSS2, OR56B2, AQP9, CLPSL1, FRMPD4, PCGF6, TRPA1, FOXC2, SMPD2, OR2G3, CUTC,
MTFP1, HECTD2, SLC6A5, STK16, DBF4B, GLB1L, OR4Q2, MYH4, SELENOK, ATL1, GALNT5, MTIF2, RCAN3, PPIG, POLR3F, PLGLB2, IL33, SNX12, OR4P4, SEC24C, STAM, PTP4A1, MTR, SPRR4, DNAJB6,
KRTAP20-4, CCL23, AGTR2, SCO1, GOLGA1, CASQ2, GSTA2, ZBED3, METTL2A, TCEAL2, CANT1, SLC35G1, TBX5, CATSPERB, ZNF195, OR8B3, OR2AE1, BPIFC, ZNF484, PRB4, IST1

Set: HOXB7
homeobox B7. This gene is a member of the Antp homeobox family and encodes a protein with a homeobox DNA-binding domain. It is included in a cluster of homeobox B genes located on chromosome 17. The encoded nuclear protein functions as a sequence-specific transcription factor that is involved in cell proliferation and differentiation. Increased expression of this gene is associated with some cases of melanoma and ovarian carcinoma. [provided by RefSeq, Jul 2008] (NCBI Entrez Gene Database, 3217)
Link: https://ncbi.nlm.nih.gov/gene/3217
